# ztf-26 (C2H2-type domain-containing protein)

Organism: Caenorhabditis elegans
Source: GTRD 18.06
Method: at least one ChIP-seq meta-cluster of the factor in the promoter, -1000 to +100 bp from the transcription start site

Bound genes (136):
- 21ur-13751 (ncRNA)
- 21ur-14981 (ncRNA)
- 21ur-8982 (ncRNA)
- atf-7 (Transcription factor atf-7)
- B0393.10 (ncRNA)
- C04A11.t1 (tRNA-Leu)
- C06A1.9 (ncRNA)
- C14A11.9 (DASH complex subunit DAM1)
- C17C3.22 (ncRNA)
- C17C3.23 (ncRNA)
- C18A11.13 (ncRNA)
- C18A11.t1 (tRNA-Pro)
- C18B12.4 (RING-type domain-containing protein)
- C18B12.9 (ncRNA)
- C32D5.8 (protein-disulfide reductase)
- C34C12.2 (Fibronectin type-III domain-containing protein)
- cap-2 (F-actin-capping protein subunit beta)
- cbp-1 (Protein cbp-1)
- cct-8 (CCT-theta;T-complex protein 1 subunit theta)
- cdc-48.1 (Transitional endoplasmic reticulum ATPase homolog 1)
- cebp-1 (CCAAT/enhancer-binding protein homolog 1)
- cert-1 (Ceramide transfer protein)
- clsp-1 (Claspin)
- cmtr-1 (Cap-specific mRNA (nucleoside-2'-O-)-methyltransferase 1)
- cnk-1 (Connector enhancer of kinase suppressor of ras)
- cox-5A (Cytochrome c oxidase subunit 5A, mitochondrial)
- cyc-2.1 (Cytochrome c 2.1)
- dap-1 (mammalian cell Death Associated Protein related)
- ddp-1 (Mitochondrial import inner membrane translocase subunit Tim8)
- dnj-9 (J domain-containing protein)
- drr-2 (RRM domain-containing protein)
- eef-2 (Elongation factor 2)
- eel-1 (HECT-type E3 ubiquitin transferase)
- ego-1 (RNA-directed RNA polymerase)
- eif-3.C (Eukaryotic translation initiation factor 3 subunit C)
- ekl-4 (DNA methyltransferase 1-associated protein 1)
- F11E6.4 (TIGR04139 family peptide modification target;TransThyretin-Related family domain)
- F26F4.14 (ncRNA)
- F36A2.9 (Lipase_GDSL domain-containing protein;SGNH_hydro domain-containing protein)
- F40F11.3 (BOD1/SHG1 domain-containing protein)
- F40F11.5 (ncRNA)
- F40F11.6 (ncRNA)
- F44E5.4 (Heat shock protein 70)
- F44E5.5 (Heat shock protein 70)
- F46B6.15 (ncRNA)
- F48A11.4 (F-box associated domain-containing protein;FBA_2 domain-containing protein)
- F52D10.12 (ncRNA)
- F52D10.7 (ncRNA)
- F54C9.12 (ncRNA)
- F54C9.14 (PID domain-containing protein)
- F54E7.10 (ncRNA)
- F54E7.11 (ncRNA)
- fbxl-2 (F-box domain-containing protein)
- ftt-2 (14-3-3 domain-containing protein;14-3-3-like protein 2)
- gmps-1 (putative GMP synthase)
- hat-1 (Histone acetyltransferase type B catalytic subunit)
- his-37 (Histone H4)
- hsp-3 (Heat shock 70 kDa protein C)
- hsp-60 (Chaperonin homolog Hsp-60, mitochondrial;Heat shock protein 60)
- iff-2 (Eukaryotic translation initiation factor 5A-2)
- imb-3 (Importin N-terminal domain-containing protein)
- ins-39 (INSulin related)
- ints-4 (Integrator complex subunit 4/Protein SIEL C-terminal Ig-like domain-containing protein)
- K01G5.10 (Haloacid dehalogenase-like hydrolase domain-containing protein 3)
- K07D4.2 (GIY-YIG domain-containing protein)
- K08F11.7 (ncRNA)
- K11H12.12 (ncRNA)
- K11H12.13 (ncRNA)
- K11H12.8 (Growth hormone-inducible transmembrane protein;Ilv operon leader peptide;uncharacterized protein)
- kin-14 (Tyrosine-protein kinase)
- larp-1 (La-related protein 1)
- lin-46 (MoeA N-terminal and linker domain-containing protein)
- lin-9 (Protein lin-9)
- M02F4.t1 (tRNA-Gly)
- M02F4.t2 (tRNA-Glu)
- M03C11.3 (PH domain-containing protein)
- mex-1 (C3H1-type domain-containing protein)
- mig-38 (Abnormal cell migration protein 38)
- mir-354 (ncRNA)
- mog-4 (putative pre-mRNA-splicing factor ATP-dependent RNA helicase mog-4)
- mrps-28 (Mitochondrial Ribosomal Protein, Small)
- mtcu-2 (Protein MTO1 homolog, mitochondrial)
- ndk-1 (Nucleoside diphosphate kinase)
- nhl-2 (B box-type domain-containing protein)
- nspc-17 (Nematode Specific Peptide family, group C)
- ntl-2.1 (NOT2/NOT3/NOT5 C-terminal domain-containing protein)
- pqn-27 (MIF4G domain-containing protein;Prion-like-(Q/N-rich)-domain-bearing protein)
- R10E11.10 (ncRNA)
- R11.t1 (tRNA-Tyr)
- R11.t2 (tRNA-Tyr)
- R11.t3 (tRNA-Tyr)
- R186.3 (ADP-ribosylation factor-related protein 1)
- R186.8 (39S ribosomal protein L33, mitochondrial)
- rab-7 (Ras-related protein Rab-7a)
- rpl-15 (Large ribosomal subunit protein eL15)
- rpl-18A (Large ribosomal subunit protein eL20)
- rpl-3 (Large ribosomal subunit protein uL3)
- rpl-7A (Large ribosomal subunit protein eL8)
- rps-12 (Small ribosomal subunit protein eS12)
- rps-15 (Small ribosomal subunit protein uS19)
- rps-20 (Small ribosomal subunit protein uS10)
- sec-61.B (Protein transport protein Sec61 subunit beta)
- set-16 (PHD-type domain-containing protein)
- set-21 (SET domain-containing protein)
- ska-3 (Spindle and Kinetochore-Associated protein homolog)
- sqd-1 (RRM domain-containing protein)
- T02E1.9 (ncRNA)
- tag-340 (START domain-containing protein)
- tasp-1 (TASPase homolog)
- trap-3 (Translocon-associated protein subunit gamma)
- ttc-7 (TPR_REGION domain-containing protein;Tetratricopeptide repeat protein 7 N-terminal domain-containing protein)
- vig-1 (Hyaluronan/mRNA-binding protein domain-containing protein)
- W03C9.5 (PTK2)
- W03F8.4 (EKC/KEOPS complex subunit TPRKB)
- wip-1 (WH2 domain-containing protein)
- wwp-1 (E3 ubiquitin-protein ligase wwp-1)
- Y17G9B.5 (Evolutionarily conserved signaling intermediate in Toll pathway, mitochondrial)
- Y22D7AL.10 (10 kDa heat shock protein, mitochondrial)
- Y23H5B.10 (ncRNA)
- Y23H5B.7 (pseudo)
- Y24D9A.10 (ncRNA)
- Y24D9A.9 (ncRNA)
- Y25C1A.8 (Zinc finger Ran-binding domain-containing protein 2)
- Y38F2AR.16 (ncRNA)
- Y39B6A.43 (DUF4124 domain-containing protein;Ricin B-type lectin domain-containing protein)
- Y43F8B.2 (GSKIP domain-containing protein)
- Y43F8C.22 (ncRNA)
- Y53F4B.47 (ncRNA)
- Y53G8AM.8 (HTH CENPB-type domain-containing protein)
- Y55F3AR.2 (Thioredoxin domain-containing protein)
- Y65B4BR.10 (ncRNA)
- Y75B12B.11 (DUF7808 domain-containing protein)
- Y75B12B.12 (ncRNA)
- ZK994.7 (ncRNA)
- ZK994.t2 (tRNA-Lys)
- ztf-7 (Zinc finger protein ztf-7)
